negative regulation of collateral sprouting
Homo sapiens, Gene Ontology annotations

Any process that stops, prevents, or reduces the frequency, rate or extent of collateral sprouting.

Identifier: GO:0048671
Synonyms: down regulation of collateral sprouting; down-regulation of collateral sprouting; downregulation of collateral sprouting
Parent terms: is a negative regulation of cell growth; is a negative regulation of developmental growth; is a regulation of collateral sprouting; is a negative regulation of axonogenesis
Regulates: negatively regulates collateral sprouting
Child terms with annotated genes: negative regulation of collateral sprouting of intact axon in response to injury (1)
Aspect: biological process
Evidence codes: IBA biological aspect of ancestor; IEA electronic annotation; IMP mutant phenotype; ISS sequence or structural similarity; TAS traceable author statement

Genes annotated directly (8):
- BCL11A (BCL11 transcription factor A): involved in, IMP PMID:19616629
- DCC (DCC netrin 1 receptor): involved in, TAS PMID:19616629
- EPHA7 (EPH receptor A7): involved in, IEA
- FGF13 (fibroblast growth factor 13): involved in, ISS
- PTPRS (protein tyrosine phosphatase receptor type S): involved in, ISS; IEA
- RGMA (repulsive guidance molecule BMP co-receptor a): involved in, IEA
- ULK1 (unc-51 like autophagy activating kinase 1): involved in, IBA
- ULK2 (unc-51 like autophagy activating kinase 2): involved in, IBA

Further genes annotated to more specific terms (1):
- SPP1 (secreted phosphoprotein 1)
